Organism: Sus scrofa
Source: Gene Ontology annotations
Aspect: biological process
Evidence codes: IBA biological aspect of ancestor; IEA electronic annotation

Genes annotated directly (1):
- PPHLN1 (periphilin 1): involved in, IBA; IEA

GO term: protein localization to heterochromatin
Any process in which a protein is transported to, or maintained at, a part of a chromosome that is organized into heterochromatin.
Identifier: GO:0097355
Synonyms: protein localisation to heterochromatin
Parent terms: is a protein localization to chromatin
